Organism: Homo sapiens
Source: Enrichr library Orphanet Augmented 2021
Set type: genes associated with a disease
Resource: http://www.orphadata.org/

Genes (100):
CDC42BPG NECTIN4 CGN GJB3 GRHL3 PRSS22 FGFBP1 OVOL2 ELF3 TRIM29 VGLL1 C6orf132 CLDN4 PPL ESRP1 IRF6 SACK1B ESRP2 TMEM125 CD164L2 GRB7 TMPRSS11E AP1M2 CDH3 LAMC2
PKP1 INAVA RHOD C1orf210 PERP SFN EPCAM CDS1 CALML3 CDH1 CRB3 RHOV TSPAN1 STAP2 UGT1A6 CLDN7 PRSS8 PRR15L SPRR1B SOWAHB RAB25 GJB5 CHMP4C SPINT1 LY6D
GJB4 ITGB6 B3GNT3 IL20RA CKMT1A KRT6B KRT6A MST1R PROM2 RIPK4 SCNN1A SCNN1B MAL2 OVOL1 ARHGEF16 EHF SCEL DSP KRT15 IVL FXYD3 S100A14 SDR16C5 TACSTD2 PKP3
LAD1 ATP2C2 ITGB4 ERBB3 ALDH3B2 CBLC GPR87 RBBP8NL KLK8 SERPINB5 KRT16 BICDL2 SYT8 KRT19 GRHL2 CDC50B MYO5B EPN3 KDF1 ABCA12 ADGRF4 C1orf116 FAM110C PRRG2 C11orf52

Gene set: Van der Woude syndrome ORPHA:888
